Leukemia_Wilson06_50genes_DifferentialClusterF
Homo sapiens, GeneSigDB

Table S1.6. Genes with differential expression patterns between the VxInsight cluster F and the rest of the cases

Tissue: Leukemia
Study organism: Human
Platform: affy_HG-U95Av2
Source paper: PMID 16597596, TableS1-61

Genes (44):
- EPB41L3 (erythrocyte membrane protein band 4.1 like 3)
- HCK (HCK proto-oncogene, Src family tyrosine kinase)
- MYOF (myoferlin)
- VNN2 (vanin 2)
- LILRB2 (leukocyte immunoglobulin like receptor B2)
- PTAFR (platelet activating factor receptor)
- STS (steroid sulfatase)
- CYBB (cytochrome b-245 beta chain)
- CAMK1 (calcium/calmodulin dependent protein kinase I)
- PSAP (prosaposin)
- CCR1 (C-C motif chemokine receptor 1)
- GAA (alpha glucosidase)
- CCND2 (cyclin D2)
- GNS (glucosamine (N-acetyl)-6-sulfatase)
- FGL2 (fibrinogen like 2)
- PGAM4 (phosphoglycerate mutase family member 4)
- SIRPB1 (signal regulatory protein beta 1)
- FGR (FGR proto-oncogene, Src family tyrosine kinase)
- CD1D (CD1d molecule)
- OSTF1 (osteoclast stimulating factor 1)
- CTSH (cathepsin H)
- ANXA2 (annexin A2)
- SAMHD1 (SAM and HD domain containing deoxynucleoside triphosphate triphosphohydrolase 1)
- VCAN (versican)
- LILRA6 (leukocyte immunoglobulin like receptor A6)
- AOAH (acyloxyacyl hydrolase)
- CD86 (CD86 molecule)
- UBE2D1 (ubiquitin conjugating enzyme E2 D1)
- AP1S2 (adaptor related protein complex 1 subunit sigma 2)
- DNAAF4 (dynein axonemal assembly factor 4)
- FBP1 (fructose-bisphosphatase 1)
- FTLP3 (ferritin light chain pseudogene 3)
- HK3 (hexokinase 3)
- ENTPD1 (ectonucleoside triphosphate diphosphohydrolase 1)
- NCF2 (neutrophil cytosolic factor 2)
- TLR5 (toll like receptor 5)
- FCGR2A (Fc gamma receptor IIa)
- CASP1 (caspase 1)
- CTSZ (cathepsin Z)
- CX3CR1 (C-X3-C motif chemokine receptor 1)
- HNMT (histamine N-methyltransferase)
- NCF1 (neutrophil cytosolic factor 1)
- LILRA1 (leukocyte immunoglobulin like receptor A1)
- CAST (calpastatin)
